apt (apontic)
Drosophila melanogaster, ChIP-Atlas target genes

Method: ChIP-seq peaks within 1 kb of the transcription start site, averaged over public experiments; at most 1,000 genes are listed

Genes ranked by mean peak score (1000):
His2B:CG33904, His2B:CG33898, His2B:CG33896, His2B:CG33894, His2B:CG33892, His2B:CG33890, His2B:CG33868, His2A:CG33865, His2A:CG33862, His2A:CG33850, His2A:CG33847, His2A:CG33844, His2A:CG33841, His2A:CG33838, His2A:CG33835, His2A:CG33832, His2A:CG33808, His2B:CG33910, His2B:CG33908, His2B:CG33906, His2B:CG33902, His2B:CG33900, His2B:CG33888, His2B:CG33886, His2B:CG33884,
His2B:CG33882, His2B:CG33880, His2B:CG33878, His2B:CG33876, His2B:CG33874, His2B:CG33872, His2B:CG33870, ave, Rpn6, Sec24CD, ORY, Nrg, mtSSB, Creld, Snx27, RhoGAP93B, CG4502, CG13096, Ube3a, CG7600, kibra, Hsp70Ba, NAT1, CG2924, hts,
CalpA, pds5, Mppe, CG1965, CG1105, CG11857, tej, Hacl, Capr, CG13692, CG11885, Pym, Gp150, CG6325, RpL32, CG7943, Prosalpha7, CG1671, PGAP3, Hsepi, CG15362, CG15356, Kyat, His4:CG33909, His4:CG33905,
His4:CG33903, His4:CG33901, His4:CG33889, His4:CG33887, His4:CG33885, His4:CG33883, His4:CG31611, His3:CG33866, His3:CG33863, His3:CG33860, His3:CG33857, His3:CG33854, His3:CG33851, His3:CG33848, His3:CG33845, His3:CG33842, His3:CG33839, His3:CG33836, His3:CG33833, His3:CG33815, His3:CG33812, His3:CG33809, His3:CG33806, His3:CG33803, His3:CG31613,
CG8613, Sar1, MED7, Cap-H2, CG11964, CG4853, XNP, FAM21, CG5116, CG42488, CG11180, CG5916, Mic26-27, Flo2, CG32590, Grx5, janB, janA, Sry-beta, Sry-alpha, CG30195, CG2852, p24-2, Unc-115b, CG32939,
CG18542, Oatp30B, CG12163, a10, Fit2, IntS8, pug, CG46459, CG14683, CG14441, CG14440, mRpL4, CG4440, SCCRO4, Pex23, eIF3f1, CG9175, Ubc6, stl, CycB, CG5510, eca, nmo, mnb, Pop4,
CG6788, OstDelta, CG14488, SMC1, Hsp68, CkIalpha, CaBP1, TAF1C-like, MESK2, TER94, bun, Epg5, udd, hppy, Cul4, rngo, Cdc50, Mgat1, CG43308, Meltrin, CG31122, chk, CG45092, Dpit47, Adf1,
RpS30, Coq7, Spn, Map205, CG2224, CDase, prg, Agpat2, Pax, CG13085, Alp12, sob, snama, Hsp110, His3:CG33830, His3:CG33827, His3:CG33824, His3:CG33821, His3:CG33818, hdm, Ykt6, aux, CG31516, Mob2, lectin-22C,
Su(dx), Rs1, CG30373, Vps15, CG8420, Mtch, Mkp, CG34140, Odj, Sf3b1, Nle, mi, RabX1, His1:CG33864, His1:CG33849, His1:CG33846, His1:CG33843, His1:CG33840, His1:CG33837, His1:CG33804, CG31974, CG11454, Pcif1, alph, CG31041,
wake, loco, CG9641, CG4281, CG3165, CG14054, fwe, Sik3, Regnase-1, CkIIalpha-i1, RpS28a, Mgat2, Axn, Cubn2, CG14130, CheA56a, CG30122, nanos, CG11779, mys, fs(1)h, Sirt7, jvl, eff, Mapmodulin,
Pde11, CG15160, Paip2, ND-B14.5A, Pep, milt, sra, Bin1, grsm, Spc25, gb, PolA1, CG5815, Rtf1, ref(2)P, Hsp70Ab, Hsp70Aa, Ubi-p63E, Svil, CG7650, Ptpmeg2, ftz-f1, CG11030, cyst, nclb,
CG7457, CG30016, CG30015, Tpr2, CG9636, CG33722, CG18749, CG31493, CG30349, CCT8, Rab19, CG4622, CG11413, PGAP5, zf30C, Sap-r, CG3760, CG30427, elB, wgn, Actbeta, Bka, shtd, CG6299, CG6294,
Sf3a1, Irc, CrebB, Su(var)2-HP2, Sec61beta, Hsp70Bb, TTLL4A, Bulli, CG10147, jar, UQCR-14, RpS2, rump, osa, gammaCOP, Pxt, CG9215, CG8097, CG5004, Usp5, BtbVII, bug, Diap2, CG3548, ATPsynF,
mRF1, jagn, SmD3, Oda, CG9426, Spec2, RpL13A, Dph4, slo, Ppox, THADA, Rab30, Hers, Cep135, Caper, Vps16A, TrpRS, sau, CG15387, RpS7, CG3744, CG31381, CG11089, Anp, Vps36,
Scsalpha1, Liprin-beta, nsl1, c(3)G, CG5273, Acyp2, eIF4E6, RNaseX25, Unc50, CG8043, CG1951, CG11755, PRL-1, EndoGI, CG17129, mRpL42, RIOK2, PIG-N, GlnRS, Ogdh, Dbp45A, CG13742, Asator, CG3732, CG3626,
CG30389, CG12118, klar, BORCS6, Socs16D, blp, Hira, CG5478, CG9135, Or9a, Neb-cGP, CG6791, CG4610, beta-PheRS, Scm, Dh44, Lk, CG34039, Jupiter, spin, Der-2, CG14657, Usp1, Dpm3, fra,
mute, PIG-V, fy, emb, Npc2a, Got2, CG13506, robo1, pod1, C3G, CG10600, CG31106, Saysd1, Yip1d1, Tmhs, CNBP, CG9849, Aprt, boca, Rpe, CG7289, shot, vers, PpD3, CG12948,
su(w[a]), rux, MCTS1, wapl, mRpL47, Ptp61F, Kdm3, Ggt-1, CG8176, 312, pita, Dcp-1, CG7326, Dora, Syx5, CG7483, CG5861, CG11698, CG11694, Sec61alpha, Daxx, mrn, RpS29, Lnk, CG12301,
inc, CG14795, ast, S, tHMG1, Tfb1, CCT1, Arc2, Nup358, Naa30A, CG11409, ecd, CG5174, CG13806, CG8149, CG46398, pad, SF2, gzl, bigmax, Hmu, Nsun5, CG42359, Cisd2, Brd8,
mth, Ptpmeg, kto, Zdhhc8, Dci, CSN6, BCL7-like, Atg14, Npl4, STUB1, Phm, Pask, Nipsnap, Slbp, Rpn2, wfs1, scny, apt, Ppat-Dpck, Nup133, SdhBL, Flacc, sav, Ublcp1, polybromo,
Papss, RfC3, TfIIFalpha, CG1024, psidin, Top1, RanBPM, PIG-L, CG9776, CG14645, bocks, CG8312, Rga, CG18596, Atu, GC1, CG42788, CG15073, CG12213, PIG-U, Ent1, CG5114, CG13097, CG10038, lds,
Ccdc85, CG10445, mRpL39, Vps13D, Prosbeta2, Ehbp1, CG10973, kug, side-VII, Pnn, mip120, CPT2, Ndfip, Krn, CG7484, vimar, Sumo, PhKgamma, CG30156, CG17002, htk, Tango6, Rubicon, Nak, Tsr1,
COX7A, Arl2, a6, Rab21, Coa7, Srp14, EloB, mre11, Mbs, Diap1, Sbf, CG5721, Tnpo-SR, Snapin, HemK2, Nph, Nlp, TAF1B, Invadolysin, Cap-D2, Bub3, tko, Ccm3, CG6136, NiPp1,
CG6805, cpb, Sirt4, CG4119, CG15118, CG15111, CG4707, CG42361, CG42360, Mms19, Kat60, CG4612, Brca2, Stt3B, CG11839, eIF2gamma, Su(var)3-9, Set, Mrp4, Fnta, Atpalpha, shi, CG6761, CG16711, fz3,
cpo, CG5674, wkd, rut, RhoGAPp190, G9a, CG3038, tio, Pop2, CG6928, gudu, CG5149, sud1, PIG-S, PIG-C, Dpm2, CG12016, CG11168, Hip1, Pif1B, Pif1A, Pex1, CG6443, CCT7, jigr1,
bdg, Rab39, Pdp, CycA, foi, GstO1, Rab10, CG17068, P5CDh1, CG14563, Pde8, CG10565, l(2)k01209, cnk, vig, Kpc1, CG42542, Cdk2, Abl, CG2765, Aatf, Polr2J, CG15141, Rpn10, ewg,
CG3777, tkv, kis, Nf1, CSN8, lost, asp, CG9853, bcn92, CG14561, Atx2, mbt, THG, Rnmt, trio, CG9205, CG6845, stx, ras, RpL30, woc, snf, PPP4R2r, Cdk7, CG2887,
mkg-p, Pfrx, Dhc64C, Tpt, CG13667, heph, Ubc7, SMC3, E2f1, Chc, CG2003, wmd, levy, Ntan1, CG1142, Vps29, Tfb4, Pp2A-29B, Iswi, CG33672, Mvk, ms(3)K81, SP1029, Rb97D, Dlg5,
CG5500, CG4970, CG46309, bsf, Xbp1, Ntf-2r, CG44774, CG4230, Apt1, mEFTs, Pi3K68D, Dhc36C, CG4554, RhoGAP19D, CG1812, N, GstE12, Alg9, eIF3c, ckn, aPKC, Tfb5, Rtnl1, CG31917, CCHa1-R,
Lac, GCS2beta, CG5131, Sln, S2P, CG43190, her, Trpgamma, Idh3b, CG9515, fng, Nf-YB, Cont, CG10462, garz, CG8841, neur, hyx, ana2, Uck, ND-ASHI, MrgBP, Ggamma1, Fum1, CG34290,
CG13751, unk, Hsp83, CG14965, dpr16, CG4332, CG4318, l(3)psg2, Spps, CG13609, Ns3, Dim1, row, HSPC300, CG3163, CG13766, eIF1A, Vps39, trus, sut1, slv, sel, magu, btn, ReepB,
Efa6, HDAC6, CG9114, CG8617, IKKepsilon, CG31678, unc-5, cm, Trax, Cog2, sloth2, sloth1, Fkbp12, CG9902, CG8950, Mov10, AANATL4, dlp, RecQ5, drn, myo, ey, rb, Hsp60A, CHOp24,
Tpc1, JMJD6, Muted, CG7071, Vago, CG2076, SNF4Agamma, ctrip, Kap3, CG34348, Lam, Hel25E, CG7920, Usp47, DnaJ-1, simj, CG7881, CG32280, Asciz, su(sable), Wdr33, Unc-115a, MCU, Dredd, CG2182,
Pex10, Lhr, Gga, CG12099, Bap55, stv, CG10561, fax, Serinc, Nup75, MED9, CG42518, TTLL4B, Orai, CG7840, Pat1, Nedd8, Cul5, Bicra, Wdr92, Prestin, qkr58E-3, PolE4, mam, Rab6,
Phae1, Df31, CG5555, myd, dUTPase, Coa8, CG14818, CG12096, Bap60, Art8, or, chm, CG34213, BubR1, homer, RhoGAP68F, Rab2, ND-SGDH, Mob4, Liprin-alpha, Usp7, TM9SF4, CG1636, CG15343, CG1407,
CG12129, Zip48C, Vps45, CG9393, Sema1a, Rad51D, CG8046, shg, dome, cpa, Vha55, Ubqn, Snx3, okr, Dys, CG3558, tal-AA, tal-3A, tal-2A, tal-1A, bchs, Ptp52F, M6, Lis-1, Glg1,
nonC, CG31373, CG31278, ArfGAP1, aurA, Ufc1, CG8389, CG3281, beg, Sse, SERCA, CG14646, galla-1, exu, tud, sov, cass, SelG, CG10353, mib1, Trp1, Sac1, Psf1, Der-1, CG6966,
CG32318, CG10631, Taf9, Rpp20, COX6B, CG9932, CG6420, CG33932, CG18809, CG14244, wac, kz, fs(1)K10, alpha-Man-IIb, DIP2, yellow-f2, bc10, Wdr62, CG7488, CG14442, Saf6, Pex12, CG11263, vilya, ush,
dwg, Smurf, RpS13, CG31698, CG30105, CG15404, ScpX, CG17597, Ptpa, CG9662, corolla, ND-24, Smg5, NSD, BOD1, Ance, eag, RN-tre, CG9030, ssh, dock, RpL7-like, Nmnat, Lap1, JhI-21,
Hmr, CG3862, CG34164, CG2124, Agps, Rai1, CG42673, CG15390, CG13005, Atxn7, scu, Zip99C, Swt1, CG34133, cmet, cana, Tlk, Rala, Rab35, CG31457, Atf-2, wit, msl-1, kuk, Pop1
